Oxidative Stress
Homo sapiens, miEAA, TAM Function precursor

microRNAs (10):
hsa-mir-137, hsa-mir-141, hsa-mir-146a, hsa-mir-21, hsa-mir-214, hsa-mir-222, hsa-mir-320a, hsa-mir-33a, hsa-mir-411, hsa-mir-503
